microRNA: mmu-miR-7026-5p
Species: Mus musculus
Database: DIANA-TarBase v9

Targets supported by HITS-CLIP (7):
Ppfia1, Errfi1, Tent5a, Plag1, Ptpn3, Fxyd5, Tmem33
